Mothers against decapentaplegic homolog 7 (SMAD7)
Therapeutic Target Database, clinical trial target

Gene: SMAD7
Synonyms: hSMAD7; Smad7; SMAD family member 7; SMAD 7; Mothers against decapentaplegic homolog 8; Mothers against DPP homolog 8; MAD homolog 8
Class: Dwarfin/SMAD family
Function: Antagonist of signaling by TGF-beta (transforming growth factor) type 1 receptor superfamily members; has been shown to inhibit TGF-beta (Transforming growth factor) and activin signaling by associating with their receptors thus preventing SMAD2 access. Functions as an adapter to recruit SMURF2 to the TGF-beta receptor complex. Also acts by recruiting the PPP1R15A-PP1 complex to TGFBR1, which promotes its dephosphorylation. Positively regulates PDPK1 kinase activity by stimulating its dissociation from the 14-3-3 protein YWHAQ which acts as a negative regulator.

Drugs by highest clinical status
Phase 3: GED-0301 (inhibitor)
